Organism: Homo sapiens
Source: Enrichr library WikiPathways 2024 Human
Set type: genes taking part in a curated pathway
Resource: https://www.wikipathways.org/

Genes (9):
CYP2E1, MAFF, MAFG, MAFK, MAP2K1, MAP2K2, MAPK8, NFE2L2, SP1

Set: Ethanol Metabolism Production Of ROS By CYP2E1 WP4269
